# response to amino acid starvation

Organism: Mus musculus
Source: Gene Ontology annotations
Aspect: biological process
Evidence codes: IEA electronic annotation; ISO sequence orthology; ISS sequence or structural similarity

Any process that results in a change in state or activity of a cell or an organism (in terms of movement, secretion, enzyme production, gene expression, etc.) as a result of deprivation of amino acids.

Genes annotated directly (7):
- Eif2a (eukaryotic translation initiation factor 2A): involved in, ISO; IEA
- Eif2ak4 (eukaryotic translation initiation factor 2 alpha kinase 4): involved in, ISO
- Eif2b1 (eukaryotic translation initiation factor 2B, subunit alpha): involved in, ISO
- Eif4ebp1 (eukaryotic translation initiation factor 4E binding protein 1): involved in, ISO
- Larp1 (La ribonucleoprotein 1, translational regulator): involved in, ISS; IEA; ISO
- Pex2 (peroxisomal biogenesis factor 2): involved in, ISS; ISO
- Rnf152 (ring finger protein 152): acts upstream of or within, ISO

Further genes annotated to more specific terms (64):
- Akt1 (Akt serine/threonine kinase 1)
- Atf2 (activating transcription factor 2)
- Atf3 (activating transcription factor 3)
- Atf4 (activating transcription factor 4)
- Atxn3 (ataxin 3)
- Becn1 (beclin 1, autophagy related)
- Castor1 (cytosolic arginine sensor for mTORC1 subunit 1)
- Cdkn1a (cyclin dependent kinase inhibitor 1A)
- Cul3 (cullin 3)
- Depdc5 (DEP domain containing 5)
- Eif2ak2 (eukaryotic translation initiation factor 2-alpha kinase 2)
- Eif2ak3 (eukaryotic translation initiation factor 2 alpha kinase 3)
- Eif2s1 (eukaryotic translation initiation factor 2, subunit 1 alpha)
- Fas (Fas cell surface death receptor)
- Flcn (folliculin)
- Gcn1 (GCN1 activator of EIF2AK4)
- Gpr155 (G protein-coupled receptor 155)
- Hnrnpl (heterogeneous nuclear ribonucleoprotein L)
- Impact (impact, RWD domain protein)
- Itfg2 (integrin alpha FG-GAP repeat containing 2)
- Kics2 (KICSTOR subunit 2)
- Klhl22 (kelch-like 22)
- Kptn (kaptin)
- Lars1 (leucyl-tRNA synthetase 1)
- Map3k5 (mitogen-activated protein kinase kinase kinase 5)
- Mapk1 (mitogen-activated protein kinase 1)
- Mapk3 (mitogen-activated protein kinase 3)
- Mapk8 (mitogen-activated protein kinase 8)
- Mat2a (methionine adenosyltransferase 2A)
- Mios (meiosis regulator for oocyte development)
- Mtor (mechanistic target of rapamycin kinase)
- Nprl2 (NPR2 like, GATOR1 complex subunit)
- Nprl3 (nitrogen permease regulator-like 3)
- Pim1 (Pim1, proto-oncogene, serine/threonine kinase)
- Prkaa1 (protein kinase, AMP-activated, alpha 1 catalytic subunit)
- Prkaa2 (protein kinase, AMP-activated, alpha 2 catalytic subunit)
- Prkch (protein kinase C, eta)
- Prkd1 (protein kinase D1)
- Prmt1 (protein arginine N-methyltransferase 1)
- Rbx1 (ring-box 1)
- Rnf167 (ring finger protein 167)
- Rps25 (ribosomal protein S25)
- Rraga (Ras-related GTP binding A)
- Rragb (Ras-related GTP binding B)
- Rragc (Ras-related GTP binding C)
- Rragd (Ras-related GTP binding D)
- Samtor (S-adenosylmethionine sensor upstream of mTORC1)
- Sar1a (secretion associated Ras related GTPase 1A)
- Sar1b (secretion associated Ras related GTPase 1B)
- Seh1l (SEH1-like (S. cerevisiae)
- Sesn1 (sestrin 1)
- Sesn2 (sestrin 2)
- Sesn3 (sestrin 3)
- Sh3glb1 (SH3-domain GRB2-like B1 (endophilin))
- Slc38a2 (solute carrier family 38, member 2)
- Stambpl1 (STAM binding protein like 1)
- Szt2 (SZT2 subunit of KICSTOR complex)
- Tfeb (transcription factor EB)
- Trim32 (tripartite motif-containing 32)
- Ucp2 (uncoupling protein 2 (mitochondrial, proton carrier))
- Ulk1 (unc-51 like kinase 1)
- Wdr24 (WD repeat domain 24)
- Wdr59 (WD repeat domain 59)
- Ywhag (tyrosine 3-monooxygenase/tryptophan 5-monooxygenase activation protein, gamma polypeptide)

Identifier: GO:1990928
Parent terms: is a response to starvation
Child terms with annotated genes: cellular response to amino acid starvation (66)
